# phosphatidylinositol 3-kinase complex, class IB

Organism: Dictyostelium discoideum
Source: Gene Ontology annotations
Aspect: cellular component
Evidence codes: IEA electronic annotation

A class I phosphatidylinositol 3-kinase complex that possesses 1-phosphatidylinositol-4-phosphate 3-kinase activity; comprises a catalytic class IB phosphoinositide 3-kinase (PI3K) subunit and an associated regulatory subunit that is larger than, and unrelated to, the p85 proteins present in class IA complexes. Class IB PI3Ks are stimulated by G-proteins and do not interact with the SH2-domain containing adaptors that bind to Class IA PI3Ks.

Genes annotated directly (1):
- DDB_G0292252 (hypothetical protein): part of, IEA

Identifier: GO:0005944
Synonyms: 1-phosphatidylinositol-4-phosphate 3-kinase, class IB complex; class IB PI3K complex; phosphoinositide 3-kinase complex, class IB
Parent terms: is a phosphatidylinositol 3-kinase complex, class I
